p25
Homo sapiens, Harmonizome dataset GeneRIF Biological Term Annotations

Set type: biological term
Association: gene-biological term associations from literature-supported statements describing functions of genes
Measurement: association by literature curation

Genes (11):
- CDK5R1 (cyclin dependent kinase 5 regulatory subunit 1)
- NFKB1 (nuclear factor kappa B subunit 1)
- MAPT (microtubule associated protein tau)
- IL1B (interleukin 1 beta)
- PTPN2 (protein tyrosine phosphatase non-receptor type 2)
- SURF4 (surfeit 4)
- LMAN1 (lectin, mannose binding 1)
- CDK1 (cyclin dependent kinase 1)
- LIMK1 (LIM domain kinase 1)
- CDK5 (cyclin dependent kinase 5)
- TPPP (tubulin polymerization promoting protein)
